Organism: Homo sapiens
Source: Enrichr library Rummagene kinases
Set type: gene sets mined from supplementary tables of open-access papers
Resource: https://rummagene.com/

Genes (10):
CYLD, FOXP1, NFATC2, POU4F1, SATB1, SOCS5, TSC1, ZBTB16, ZBTB7B, ZEB1

Gene set: PMC6262310-Table 4.XLSX-miR-130-TGFBR2 TGFBR2
Study: PMC6262310
